# spondyloepimetaphyseal dysplasia with joint laxity type 3

Organism: Xenopus laevis
Source: Alliance of Genome Resources disease annotations
Evidence codes: IEA electronic annotation

A spondyloepimetaphyseal dysplasia with joint laxity characterized by multiple joint dislocations at birth, severe joint laxity, scoliosis, gracile metacarpals and metatarsals, delayed bone age, and poorly ossified carpal and tarsal bones that has material basis in homozygous or compound heterozygous mutation in the EXOC6B gene on chromosome 2p13.2.

Associated genes (2):
- exoc6b.L (exocyst complex component 6B L homeolog): implicated via orthology, IEA based on EXOC6B (Hsa)
- exoc6b.S (exocyst complex component 6B S homeolog): implicated via orthology, IEA based on EXOC6B (Hsa)

Identifier: DOID:0112200
Synonyms: EXOC6B-RELATED CONDITION; SEMDJL3
Parent terms: is a autosomal recessive disease; is a spondyloepimetaphyseal dysplasia with joint laxity
